Compound: 2-Hydroxyestradiol
Species: Homo sapiens
Database: DSigDB
Evidence: ChEMBL activity

Targets (3):
- EHMT2 (euchromatic histone lysine methyltransferase 2): Potency 8912.5 nM
- GAA (alpha glucosidase): Potency 3138.1 nM
- KDM4A (lysine demethylase 4A): Potency 12589.3 nM
